Neurodegenerative disease - adult onset (part 4 of 4)
Homo sapiens, PanelApp Australia gene panels (green: diagnostic grade; amber: borderline; red: low evidence)

Parent terms: is a Neurology and neurodevelopmental disorders

Genes on the panel, continued:
- SLC13A3: green, (biallelic; Leukoencephalopathy, acute reversible, with increased urinary alpha-ketoglutarate (MIM# 618384))
- SLC13A5: green, (biallelic; developmental and epileptic encephalopathy, 25, MONDO:0014392) PMID:39147996 PMID:37025451
- SLC16A2: green, (x-linked; Allan-Herndon-Dudley syndrome, MONDO:0010354) PMID:41144879 PMID:40088079; (x-linked; Allan-Herndon-Dudley syndrome, 300523, XL) PMID:15980113 PMID:31410843
- SLC17A5: green, (biallelic; Salla disease; Sialic acid storage disease, severe infantile type, MIM# 269920) PMID:26171070
- SLC18A2 (solute carrier family 18 member A2): green, (biallelic; Parkinsonism-dystonia, infantile, 2 , MIM# 618049; Brain dopamine-serotonin transport disease, Childhood-onset parkinsonism) PMID:33983693 PMID:23363473
- SLC19A3: green, (biallelic; Thiamine metabolism dysfunction syndrome 2 (biotin- or thiamine-responsive encephalopathy type 2), MIM# 607483; Childhood onset Dystonia and Parkinsonism) | red, (biallelic; Biotin-thiamine-responsive basal ganglia disease, MIM#607483)
- SLC1A3: green, (monoallelic; Episodic ataxia, type 6; Episodic ataxia type 6, 612656)
- SLC1A4 (solute carrier family 1 member 4): green, (biallelic; Spastic tetraplegia, thin corpus callosum, and progressive microcephaly, 616657; MONDO:0014725) PMID:25930971 PMID:26138499
- SLC20A2: green, (monoallelic; Basal ganglia calcification, idiopathic, 1, MIM# 213600) PMID:22327515 PMID:23334463
- SLC25A15 (solute carrier family 25 member 15): green, (biallelic; Hyperornithinemia-hyperammonemia-homocitrullinemia syndrome MIM#238970) PMID:16376511 PMID:22465082
- SLC25A46: green, (biallelic; Hereditary motor and sensory neuropathy type VIB, MIM#616505; Pontocerebellar hypoplasia, type 1E, MIM# 619303) PMID:30178502 PMID:26168012
- SLC27A3: red, (biallelic; Inherited neurodegenerative disorder, MONDO:0024237, SLC27A3-related)
- SLC2A1: green, (both monoallelic and biallelic; GLUT1 deficiency syndrome 1, infantile onset, severe, MIM# 606777; Developmental delay); (both monoallelic and biallelic; dystonia 9; GLUT1 deficiency syndrome 2, 612126)
- SLC30A10: green, (biallelic; cirrhosis - dystonia - polycythemia - hypermanganesemia syndrome MONDO:0013208) PMID:22341971 PMID:22341972
- SLC33A1: red, (monoallelic; Spastic paraplegia 42, autosomal dominant, MIM#	612539) PMID:19061983 PMID:20461110
- SLC39A14: green, (biallelic; Hypermanganesemia with dystonia 2 (MIM# 617013)) PMID:27231142 PMID:32626807
- SLC44A1: green, (biallelic; Childhood-onset neurodegeneration; progressive ataxia tremor cognitive decline dysphagia optic atrophy dysarthria) PMID:31855247
- SLC4A4: green, (monoallelic; Progressive macrocephaly-brain edema disorder, MIM# 621716) PMID:41841191
- SLC52A1: red, (monoallelic; Riboflavin deficiency, MIM#615026) PMID:29122468 PMID:17689999
- SLC52A2: green, (biallelic; Bwon-Vialetto-Van Laere syndrome 2, 614707); (unknown)
- SLC52A3: green, (biallelic; Brown-Vialetto-van Laere syndrome 1, MONDO:0024537) PMID:29193829 PMID:29053833; (biallelic; Amytrophic Lateral Sclerosis (ALS); Brown-Vialetto-van Laere syndrome 1 (MIM# 211530)) PMID:26072523
- SLC6A3: green, (biallelic; Parkinsonism-dystonia, infantile, 1, MIM# 613135) PMID:21112253
- SLC9A1: green, (biallelic; Lichtenstein-Knorr Syndrome, MIM#	616291) PMID:25205112 PMID:30018422
- SLC9A6: green, (x-linked; Neurodegenerative disorder, X-linked, female-restricted, with parkinsonism and cognitive impairement, MIM# 301142) PMID:35198730 PMID:39810750; (x-linked; Mental retardation, X-linked syndromic, Christianson type, 300243); (x-linked; Neurodegenerative disorder, X-linked, female-restricted, with parkinsonism and cognitive impairement, MIM#	301142) PMID:35198730 PMID:39810750
- SMN1: green, (biallelic; Spinal muscular atrophy-1, MIM# 253300) PMID:20301623
- SNAP25: green, (monoallelic; ?Myasthenic syndrome, congenital, 18, 616330; cerebellar ataxia and seizures) PMID:29491473 PMID:25381298
- SNAPC4: green, (biallelic; Neurodevelopmental disorder with motor regression, progressive spastic paraplegia, and oromotor dysfunction, MIM# 620515) PMID:36965478
- SNCA: green, (monoallelic; Dementia, Lewy body (MIM#127750); Parkinson disease 1 (MIM#168601)) PMID:32849182 PMID:26858591
- SNCB: red, (monoallelic; Dementia, Lewy body, MIM#127750) PMID:15365127 PMID:20697047
- SNX14 (sorting nexin 14): green, (biallelic; Autosomal recessive spinocerebellar ataxia 20, 616354; Autosomal recessive spinocerebellar ataxia (#616354))
- SOD1: green, (both monoallelic and biallelic; Amyotrophic lateral sclerosis 1 (105400 AD, AR); Spastic tetraplegia and axial hypotonia, progressive (618598 AR)) PMID:8625408 PMID:21545237; (biallelic; Spastic tetraplegia and axial hypotonia, progressive, MIM#618598) PMID:31332433 | red, (unknown)
- SORBS2: red, (monoallelic; familial Alzheimer disease MONDO:0100087, SORBS2-related) PMID:34099102 PMID:32808564
- SORL1: amber, (monoallelic; Alzheimer disease, MONDO:0004975, SORL1-related) PMID:27026413 PMID:39226352
- SOX10: amber, (monoallelic; Neurocristopathy; PCWH syndrome, MIM#609136) PMID:28534044
- SOX6: green, (monoallelic; Tolchin-Le Caignec syndrome, MIM#	618971; Developmental delay) PMID:24453155 PMID:25127144
- SPART: green, (biallelic; Troyer syndrome, MIM# 275900; SPG20) PMID:12134148 PMID:20437587; (unknown) | red, (unknown)
- SPAST: green, (monoallelic) PMID:16765570 PMID:19364936; (both monoallelic and biallelic; Spastic paraplegia 4, autosomal dominant, MIM# 182601; Cerebral Palsy MONDO:0006497, SPAST-related, AR) PMID:41000004
- SPG11: green, (biallelic; hereditary spastic paraplegia 11 MONDO:0011445) PMID:35036589 PMID:23121729; (biallelic; Spastic paraplegia 11, autosomal recessive, MIM#	604360) PMID:18067136; (biallelic; Amyotrophic lateral sclerosis 5, juvenile, MIM# 602099) PMID:20110243; (biallelic; Spastic paraplegia 11, autosomal recessive MIM#604360; Charcot-Marie-Tooth disease, axonal, type 2X MIM#616668) PMID:27318863 PMID:28237315; 1 more
- SPG21: green, (biallelic; Mast syndrome, MIM# 248900) PMID:14564668 PMID:24451228; (biallelic; Mast syndrome, 248900; Spastic Paraplegia, autosomal recessive) PMID:14564668 PMID:24451228
- SPG7: green, (biallelic; Spastic paraplegia 7, autosomal recessive, MIM#	607259) PMID:22571692; (biallelic; Spastic paraplegia 7 (#607259) complex forms of the disease. Actually associated with a range of phenotypes including adult-onset ataxia; Autosomal recessive sp); (biallelic; Spastic paraplegia 7, autosomal recessive MIM#607259) PMID:16765570 PMID:19364936; (biallelic; Spastic paraplegia 7, autosomal recessive, MIM#	607259; Ataxia)
- SPR: green, (both monoallelic and biallelic; Dopa-responsive dystonia due to sepiaterin reductase deficiency, 612716; Dystonia, dopa-responsive, due to sepiapterin reductase deficiency 612716); (biallelic; Dopa-responsive dystonia due to sepiapterin reductase deficiency MONDO:0012994) PMID:22522443 PMID:11920285
- SPTAN1 (spectrin alpha, non-erythrocytic 1): green, (both monoallelic and biallelic; Spastic Paraplegia MONDO:0019064, SPTAN1-related; Autosomal dominant spastic paraplegia-91, with or without cerebellar ataxia (SPG91), MIM#620538) PMID:34526651; (monoallelic; Spastic paraplegia 91, autosomal dominant, with or without cerebellar ataxia MONDO:0957813) PMID:36331550
- SPTBN2 (spectrin beta, non-erythrocytic 2): green, (both monoallelic and biallelic; Spinocerebellar ataxia, autosomal recessive 14, MIM#	615386; Spinocerebellar ataxia 5, MIM#	600224) PMID:23236289 PMID:23838597
- SPTLC1: green, (monoallelic; juvenile amyotrophic lateral sclerosis MONDO:0017593) PMID:34059824 PMID:35900868
- SPTLC2: green, (monoallelic; amyotrophic lateral sclerosis, MONDO:0004976) PMID:40849231 PMID:38316966
- SPTSSA: amber, (both monoallelic and biallelic; Spastic paraplegia 90B, autosomal recessive , MIM# 620417; Spastic paraplegia 90A, autosomal dominant, MIM# 620416) PMID:36718090 PMID:40533086
- SQSTM1: green, (biallelic; Neurodegeneration with ataxia, dystonia, and gaze palsy, childhood-onset, MIM# 617145) PMID:27545679 | amber, (monoallelic; Frontotemporal dementia and/or amyotrophic lateral sclerosis 3	MONDO:0014640); (monoallelic; Frontotemporal dementia and/or amyotrophic lateral sclerosis 3 (MIM#616437)) PMID:22084127 PMID:22972638
- SRD5A3: green, (biallelic; Kahrizi syndrome, 612713; Congenital disorder of glycosylation, type Iq, 612379)
- SREBF2: amber, (biallelic; Hereditary spastic paraplegia, MONDO:0019064, SREBF2-related) PMID:39814172
- SRPK3: amber, (x-linked; intellectual developmental disorder, X-linked 114, MONDO:0975828) PMID:39073169
- SS18L1: amber, (monoallelic; amyotrophic lateral sclerosis (MONDO:0004976)) PMID:25888396 PMID:24360741
- STUB1: green, (both monoallelic and biallelic; Spinocerebellar ataxia 48 MIM#618093; cognitive impairment) PMID:32713943; (monoallelic; Spinocerebellar Ataxia 48, OMIM 618093; Parkinsonism) PMID:30381368 PMID:32285148; (biallelic; Spinocerebellar ataxia, autosomal recessive 16, MIM#	615768) PMID:25258038 PMID:24742043
- STXBP1: green, (monoallelic; Neurodevelopmental disorder, MONDO:0700092; developmental and epileptic encephalopathy, 4, MONDO:0012812) PMID:32105008 PMID:29997391; (monoallelic; Developmental and epileptic encephalopathy 4, MIM# 612164; Juvenile onset Parkinsonism) PMID:25418441 PMID:32643187 | red, (monoallelic; Spasticity; Early infantile epileptic encephalopathy 4) PMID:32815282
- SUFU: green, (monoallelic; Joubert syndrome 32, MIM#617757; Neurodevelopmental disorder, MONDO:0700092, SUFU-related) PMID:33024317
- SURF1: green, (biallelic; Leigh syndrome, MONDO:0009723) PMID:39066889 PMID:33042241
- SVBP: green, (biallelic; Neurodevelopmental disorder with ataxia, hypotonia, and microcephaly, 618569) PMID:31363758 PMID:30607023 | amber, (biallelic; Spastic paraplegia 94, autosomal recessive, MIM#	621150) PMID:39412222
- SYNE1: green, (biallelic; autosomal recessive ataxia, Beauce type, MONDO:0012549) PMID:41850837 PMID:41322345; (biallelic; Spinocerebellar ataxia, autosomal recessive 8, MIM#	610743) PMID:23325900 PMID:27086870
- SYNGAP1: green, (monoallelic; Autosomal dominant mental retardation 5, 612621) PMID:26989088 PMID:38470175
- SYNJ1: green, (biallelic; Parkinson disease 20, early-onset, MIM# 615530) PMID:23804563 PMID:23804577
- SYT14: red, (biallelic; ?Spinocerebellarataxia,autosomalrecessive11,614229) PMID:21835308
- TAF15: amber, (monoallelic; Amyotrophic lateral sclerosis) PMID:21438137 PMID:22065782; (monoallelic; Amyotrophic lateral sclerosis; Frontotemporal dementia) PMID:28889094
- TAF1C: green, (biallelic; complex neurodevelopmental disorder, TAF1C-related, MONDO:0100038) PMID:40371665 PMID:32779182
- TANGO2: green, (biallelic; metabolic encephalomyopathic crises, recurrent, with rhabdomyolysis, cardiac arrhythmias, and neurodegeneration, MONDO:0014812) PMID:41004872 PMID:36473599
- TARDBP: green, (monoallelic; frontotemporal dementia with motor neuron disease MONDO:0017161) PMID:36247987; (monoallelic; Amyotrophic lateral sclerosis 10, with or without FTD; Frontotemporal lobar degeneration, TARDBP-related (MIM#612069) PMID:20301761 PMID:18309045; (both monoallelic and biallelic; Amyotrophic lateral sclerosis 10, with or without FTD (MIM#612069)) PMID:20301761 PMID:21803454
- TARS2: green, (biallelic; combined oxidative phosphorylation defect type 21, MONDO:0014398) PMID:37454282
- TBC1D23: green, (biallelic; Pontocerebellar hypoplasia type 11, 617695) PMID:28823707 PMID:28823706
- TBC1D24: green, (biallelic; Developmental and epileptic encephalopathy 16, MIM# 615338; Intellectual disability) PMID:21087195; (biallelic; developmental and epileptic encephalopathy, 16, MONDO:0014133) PMID:41215607 PMID:31226716
- TBCB (tubulin folding cofactor B): amber, (biallelic; Neurodevelopmental disorder with behavioural abnormalities and childhood onset spastic paraplegia, MIM# 621382)
- TBCE: green, (biallelic; Encephalopathy, progressive, with amyotrophy and optic atrophy, OMIM #617207); (biallelic; Encephalopathy, progressive, with amyotrophy and optic atrophy	617207)
- TBK1: green, (monoallelic; Amyotrophic lateral sclerosis 4 (MIM#616439; MONDO:0011223)) PMID:20301623 PMID:25803835; (monoallelic; Frontotemporal dementia and/or amyotrophic lateral sclerosis 4, MIM# 616439) PMID:20301623
- TCTN1: green, (biallelic; Joubert syndrome 13, MIM#	614173) PMID:31302911 PMID:28631893
- TCTN2: green, (biallelic; Joubert syndrome 24, MIM#	616654) PMID:25118024 PMID:21565611
- TCTN3: green, (biallelic; Joubert syndrome 18, MIM# 614815; Orofaciodigital syndrome IV, MIM# 258860) PMID:22883145 PMID:25118024
- TDP1: amber, (biallelic; Spinocerebellar ataxia, autosomal recessive, with axonal neuropathy 1 , MIM# 607250) PMID:31182267 PMID:12244316
- TDP2: green, (biallelic; Spinocerebellar ataxia, autosomal recessive 23) PMID:31410782 PMID:30109272
- TECPR2: green, (biallelic; Spastic paraplegia 49, autosomal recessive, 615031; Autonomic-sensory neuropathy) PMID:23176824 PMID:26542466; (biallelic; hereditary spastic paraplegia 49, MONDO:0014016) PMID:35130874 PMID:34994087
- TELO2: green, (biallelic; TELO2-related intellectual disability-neurodevelopmental disorder, MONDO:0014848) PMID:36797513
- TENM4: amber, (monoallelic; tremor, hereditary essential, 5 MONDO:0014756) PMID:41449293 PMID:36689009
- TET2: red, (monoallelic; Dementia) PMID:32330418 PMID:31943063
- TFG: green, (biallelic; Spastic paraplegia 57, autosomal recessive, MIM# 615658) PMID:30467354 PMID:30157421
- TGM6: red, (monoallelic; Spinocerebellar ataxia 35, 613908; Spinocerebellar ataxia 35) PMID:25253745 PMID:21106500
- TH (tyrosine hydroxylase): green, (biallelic; Tyrosine hydroxylase deficiency MONDO:0100064) PMID:20301334 PMID:20301610 | red, (biallelic; Segawa syndrome, recessive MIM#605407)
- THG1L (tRNA-histidine guanylyltransferase 1 like): amber, (biallelic; Spinocerebellar ataxia, autosomal recessive 28, MIM# 618800) PMID:27307223 PMID:30214071
- TIA1: amber, (other; Multisystem proteinopathy) PMID:36861178 PMID:29599744; (monoallelic; Amyotrophic lateral sclerosis 26 with or without frontotemporal dementia	619133) PMID:29235362 PMID:29886022
- TIMM8A: green, (x-linked; deafness dystonia syndrome, MONDO:0010578) PMID:37325222 PMID:32820032
- TINF2: green, (monoallelic; Autosomal dominant dyskeratosis congenita 3, 613990; Revesz syndrome, 268130) PMID:18252230 PMID:21477109
- TMEM106B: green, (monoallelic; Hypomyelinating leukodystrophy 16, 617964) PMID:29186371 PMID:29444210
- TMEM138 (transmembrane protein 138): amber, (biallelic; Joubert syndrome 16, MIM#	614465)
- TMEM216: green, (biallelic; Joubert syndrome 2, MIM#	608091) PMID:20036350 PMID:20512146
- TMEM218: green, (biallelic; Joubert syndrome 39, MONDO:0030454) PMID:35137054 PMID:33791682
- TMEM230: red, (monoallelic; Parkinson disease 21, MIM#616361) PMID:30804554 PMID:27270108
- TMEM231: amber, (biallelic; Joubert syndrome 20, MIM# 614970; Meckel syndrome 11 615397)
- TMEM237: green, (biallelic; Joubert syndrome 14, MIM#	614424)
- TMEM240 (transmembrane protein 240): green, (monoallelic; Spinocerebellar ataxia 21, MIM#	607454) PMID:25070513
- TMEM63C: green, (biallelic; Spastic paraplegia 87, autosomal recessive, MIM# 619966)
- TMEM67: green, (biallelic; Joubert syndrome 6, MIM#	610688)
- TOGARAM1: green, (biallelic; Joubert syndrome 37, MONDO:0030933) PMID:32453716
- TOMM70 (translocase of outer mitochondrial membrane 70): amber, (monoallelic; leukodystrophy, MONDO:0019046) PMID:32356556
- TPK1 (thiamin pyrophosphokinase 1): green, (biallelic; childhood encephalopathy due to thiamine pyrophosphokinase deficiency, MONDO:0013761) PMID:40186230 PMID:39140381
- TPP1: green, (biallelic; Autosomal recessive spinocerebellar ataxia 7, 609270; Neuronal ceroid lipofuscinosis, 204500); (biallelic; Ceroid lipofuscinosis, neuronal, 2, MIM# 204500; Parkinsonism) | red, (biallelic; Ceroid lipofuscinosis neuronal 2, MIM#204500) PMID:27217339
- TPR (translocated promoter region, nuclear basket protein): red, (biallelic; Intellectual developmental disorder, autosomal recessive 79, MIM# 620393) PMID:34494102
- TREM2: green, (biallelic; Polycystic lipomembranous osteodysplasia with sclerosing leukoencephalopathy 2, MIM# 618193; {Alzhieimer disease 17, susceptibility to}, MIM# 615080) PMID:12080485 PMID:15883308
- TREX1: green, (monoallelic; Retinal vasculopathy with cerebral leukoencephalopathy and systemic manifestations	MONDO:0008641) PMID:29380913 PMID:35699195
- TRIM32: red, (biallelic; Muscular dystrophy, limb-girdle, autosomal recessive 8, 254110; ?Bardet-Biedl syndrome 11, 615988)
- TRIP4: red, (biallelic; Spinal muscular atrophy with congenital bone fractures 1, MIM# 616866) PMID:26924529
- TRPC3: amber, (monoallelic) PMID:25477146 PMID:26112884
- TRPM3: green, (monoallelic; Neurodevelopmental disorder, MONDO:0700092) PMID:36648066
- TRPV4: red, (monoallelic; Spinal muscular atrophy, distal, congenital nonprogressive, 600175)
- TSEN2: red, (biallelic; Pontocerebellar hypoplasia type 2B, 612389)
- TSEN34: red, (biallelic; ?Pontocerebellar hypoplasia type 2C, 612390)
- TSEN54: red, (monoallelic; adult-onset cerebellar ataxia) PMID:24938831
- TSFM: green, (biallelic; Combined oxidative phosphorylation deficiency 3)
- TSPOAP1: green, (biallelic; Dystonia, intellectual disability and cerebellar atrophy) PMID:33539324
- TTBK2 (tau tubulin kinase 2): green, (monoallelic; Spinocerebellar ataxia 11, 604432; Spinocerebellar ataxia 11)
- TTC19: green, (biallelic; Mitochondrial complex III deficiency nuclear type II, 615157; Mitochondrial complex III deficiency, nuclear type 2, 615157)
- TTC8: red, (biallelic; Bardet-Biedl syndrome 8, 615985)
- TTI1: green, (biallelic; Neurodevelopmental disorder with microcephaly and movement abnormalities, MIM# 620445) PMID:26539891 PMID:30315573
- TTPA: green, (biallelic; Ataxia with isolated vitamin E deficiency, MIM#	277460)
- TTR: green, (monoallelic; Amyloidosis, hereditary, transthyretin-related, MIM# 105210) PMID:20301373 | red, (monoallelic; Amyloidosis, hereditary, transthyretin-related, MIM# 105210) PMID:8960746
- TUBA1A: red, (monoallelic; Lissencephaly 3, 611603) PMID:21403111
- TUBA4A: green, (monoallelic; Hereditary ataxia MONDO:0100309, TUBA4A-related) PMID:38884572 PMID:37418012; (monoallelic; Spastic ataxia 11, autosomal dominant, MIM# 621226) PMID:38884572 PMID:37418012; (monoallelic; Amyotrophic lateral sclerosis 22 with or without frontotemporal dementia, MIM# 616208) PMID:25374358 PMID:28069311; (monoallelic; Amyotrophic lateral sclerosis 22 with or without frontotemporal dementia, MIM# 616208) PMID:25374358 PMID:25893256
- TUBB2A: amber, (monoallelic; ?progressive spastic ataxia syndrome resembling sacsinopathy; Complex cortical dysplasia with other brain malformations 5, 615763) PMID:42050746 PMID:41152456
- TUBB4A: green, (monoallelic; Leukodystrophy, hypomyelinating, 6, 612438; Dystonia 4, 128101, Hypomyelinating leukodystrophy 6, 612438); (monoallelic; Leukodystrophy, hypomyelinating, 6, MIM#	612438) PMID:23582646 PMID:24850488 | red, (monoallelic)
- TWNK: green, (both monoallelic and biallelic; Mitochondrial DNA depletion syndrome 7, 271245; Ataxia Neuropathy Spectrum Disorders, Dominant); (monoallelic; Progressive external ophthalmoplegia with mitochondrial DNA deletions, autosomal dominant 3 MIM#609286) PMID:24076137 PMID:22949510
- TYROBP: green, (biallelic; Polycystic lipomembranous osteodysplasia with sclerosing leukoencephalopathy 1 (MIM#221770)) PMID:20301376
- UBA1: red, (x-linked; Spinal muscular atrophy, X-linked 2, infantile, MIM# 301830) PMID:18179898 PMID:32181232
- UBA5: amber, (biallelic; ?Autosomal recessive spinocerebellar ataxia 24, 617133; Early infantile epileptic encephalopathy 44, 617132) PMID:26872069 PMID:29902590
- UBAP1: green, (monoallelic; Childhood-onset hereditary spastic paraplegia; Spastic paraplegia 80, autosomal dominant	618418) PMID:31696996
- UBQLN2: green, (x-linked; Amyotrophic lateral sclerosis 15, with or without frontotemporal dementia (MIM#300857)) PMID:20301623 PMID:31319884; (x-linked; Amyotrophic lateral sclerosis type 15 (MONDO:0010459; MIM#300857)) PMID:20301623 PMID:21857683
- UBQLN4: amber, (monoallelic; Amyotrophic lateral sclerosis) PMID:28463112 PMID:30804504
- UBR4: amber, (monoallelic; ?Episodic ataxia; Episodic ataxia type 8, 616055) PMID:29062094 PMID:23982692
- UBTF: green, (monoallelic; Neurodegeneration, childhood-onset, with brain atrophy, MIM# 617672; Parkinsonism) PMID:29300972; (monoallelic; Neurodegeneration, childhood-onset, with brain atrophy, MIM# 617672; MONDO:0044701) PMID:29300972
- UCHL1: green, (both monoallelic and biallelic; Spastic paraplegia 79, autosomal recessive, MIM#615491; Neurodegenerative disease, MONDO:0005559, UCHL1-related) PMID:28007905 PMID:23359680; (both monoallelic and biallelic; Spastic paraplegia 79A, autosomal dominant, MIM# 620221; Spastic paraplegia 79, autosomal recessive, 615491) PMID:23359680 PMID:3340629 | red, (unknown)
- UNC13A: green, (monoallelic; Neurodevelopmental disorder with speech delay, movement abnormalities, and seizures, MIM# 621456) PMID:27648472 PMID:28192369
- UNC80: amber, (biallelic; Hypotonia, infantile, with psychomotor retardation and characteristic facies 2) PMID:27513830
- UQCRC1: green, (monoallelic; Parkinsonism with polyneuropathy, MONDO:0036193) PMID:33141179 PMID:33248804
- USP8: amber, (biallelic; Complicated hereditary spastic paraplegia) PMID:24482476
- VAC14: green, (biallelic; Striatonigral degeneration, childhood-onset, MIM# 617054; Dystonia) PMID:28502045
- VAMP1: amber, (monoallelic; Spastic ataxia 1, autosomal dominant, MIM#	108600) PMID:22958904; (monoallelic; Autosomal dominant spastic ataxia 1, 108600; Spastic ataxia 1, autosomal dominant, 108600) PMID:22958904
- VAPB: green, (monoallelic; Spinal muscular atrophy, late-onset, Finkel type (MIM# 182980); Amyotrophic lateral sclerosis 8) PMID:20301623 PMID:15372378 | red, (unknown; Amyotrophic lateral sclerosis 8 MIM#608627; Spinal muscular atrophy, late-onset, Finkel type MIM#182980)
- VCP: green, (monoallelic; Inclusion body myopathy with Paget disease of bone and frontotemporal dementia MONDO:0000507) PMID:38283104 PMID:38145206; (monoallelic; Inclusion body myopathy with early-onset Paget disease and frontotemporal dementia 1 (MIM#167320); Frontotemporal dementia and/or amyotrophic lateral sclerosis ) PMID:15034582 PMID:30103325; (monoallelic; Frontotemporal dementia and/or amyotrophic lateral sclerosis 6 (ALS) (MIM#613954)) PMID:20301649 PMID:20301623
- VLDLR: green, (biallelic; Cerebellar ataxia, mental retardation and dysequilibirum syndrome 1, 224050; Cerebellar hypoplasia and mental retardation with or without quadrupedal locomotion)
- VPS13A: green, (biallelic; Choreoacanthocytosis MIM#200150); (biallelic; chorea-acanthocytosis MONDO:0008695) PMID:20301561 PMID:37636221
- VPS13C: green, (biallelic; Parkinson disease 23, autosomal recessive, early onset MIM#616840) PMID:26942284 PMID:30452786; (biallelic; autosomal recessive early-onset Parkinson disease 23	MONDO:0014796) PMID:33579389 PMID:37330543
- VPS13D: green, (biallelic; Spinocerebellar ataxia, autosomal recessive 4, MIM#	607317) PMID:29604224 PMID:29518281
- VPS35: green, (monoallelic; {Parkinson disease 17} MIM#614203; Cognitive decline); (monoallelic; Parkinson disease 17, MIM# 614203) PMID:21763482 PMID:21763483
- VPS37A: amber, (biallelic; Spastic paraplegia 53, autosomal recessive, MIM# 614898, AR) PMID:22717650
- VPS41: green, (biallelic; Spinocerebellar ataxia-29 (SCAR29), MIM#619389; Progressive neurodevelopmental disorder with ataxia, hypotonia, dystonia, intellectual disability and speech del) PMID:32808683 PMID:33764426
- VRK1: green, (biallelic; Adult-onset spinal muscular atrophy without pontocerebellar hypoplasia; Distal hereditary motor neuropathy) PMID:31560180 PMID:32242460 | amber, (biallelic; Pontocerebellar hypoplasia type 1A, 607596) PMID:19646678 PMID:21937992
- VWA3B: green, (biallelic; Spinocerebellar ataxia, autosomal recessive 22 MIM#616948) PMID:26157035
- WARS2: green, (biallelic; Parkinsonism-dystonia 3, childhood-onset, MIM# 619738) PMID:34890876; (biallelic; Parkinsonism-dystonia 3, childhood-onset, MIM# 619738; Neurodevelopmental disorder, mitochondrial, with abnormal movements and lactic acidosis, with or without ) PMID:29120065 PMID:31970218
- WASHC5: green, (monoallelic; Spastic paraplegia 8, autosomal dominant, 603563; MONDO:0011339) PMID:23455931 PMID:17160902
- WASL: red, (biallelic; Parkinson's disease, MONDO:0005180, WASL-related)
- WDPCP: red, (biallelic; ?Bardet-Biedl syndrome 15, 615992; ?Congenital heart defects, hamartomas of tongue, and polysyndactyly, 217085)
- WDR26: amber, (monoallelic; Skraban-Deardorff syndrome, MONDO:0054636) PMID:33506510
- WDR45: green, (x-linked; X-linked complex neurodevelopmental disorder MONDO:0100148) PMID:28211668; (x-linked; Neurodegeneration with brain iron accumulation 5 MIM#300894) PMID:23435086
- WDR45B: green, (biallelic; Profound developmental delay, early-onset refractory epilepsy, progressive spastic quadriplegia and contractures, and brain malformations; Neurodevelopmental di) PMID:21937992 PMID:28503735
- WDR48: red, (biallelic; Spastic paraplegia) PMID:24482476
- WDR73: green, (biallelic; Galloway Mowat syndrome, when patients are ambulant ataxia is a recognisednfeature; Galloway-Mowat Syndrome 1, 251300)
- WDR81: green, (biallelic; Congenital hydrocephalus 3 with brain anomalies, 617967; Cerebellar ataxia, mental retardation, and dysequilibrium syndrome 2, 610185) PMID:21885617 PMID:28556411
- WFS1: green, (biallelic; Wolfram syndrome 1, 222300) PMID:25211237
- WIPI2: amber, (biallelic; Neurodevelopmental disorder, MONDO:0700092) PMID:34557665
- WWOX (WW domain containing oxidoreductase): green, (biallelic; Autosomal recessive spinocerebellar ataxia 12, 6143232; Early infantile epileptic encephalopathy 28, 616211)
- XK: green, (x-linked; McLeod syndrome with or without chronic granulomatous disease (MIM#300842)) PMID:12899725
- XPA: green, (biallelic; xeroderma pigmentosum group A, MONDO:0010210) PMID:38040034 PMID:36893274
- XPR1: green, (monoallelic; Basal ganglia calcification, idiopathic, 6, MIM# 616413) PMID:25938945
- XRCC1 (X-ray repair cross complementing 1): green, (biallelic; Spinocerebellar ataxia, autosomal recessive 26 MIM#617633) PMID:28002403 PMID:29472272
- YARS1: green, (biallelic; neurologic, endocrine, and pancreatic disease, multisystem, infantile-onset 2, MONDO:0030375) PMID:34536092
- ZBTB11: green, (biallelic; intellectual developmental disorder, autosomal recessive 69, MONDO:0032715) PMID:38899514
- ZFR: red, (biallelic; Complicated hereditary spastic paraplegia) PMID:24482476
- ZFYVE26 (zinc finger FYVE-type containing 26): green, (biallelic; Spastic paraplegia 15, autosomal recessive, MIM#	270700; Spastic paraplegia and retinal degeneration) PMID:21462267; (biallelic; Spastic paraplegia 15, autosomal recessive, MIM#	270700); (biallelic; Autosomal recessive spastic paraplegia 15, 270700) PMID:41357347 PMID:39304850
- ZFYVE27: red, (monoallelic; Spastic paraplegia 33, autosomal dominant, MIM#610244) PMID:29980238 PMID:18606302
- ZNF423: red, (biallelic; Nephronophthisis 14)
- ZNF592: red, (biallelic; Spinocerebellar ataxia, autosomal recessive 5; Galloway-Mowat Syndrome 1, 251300) PMID:20531441 PMID:26123727
